# CPSF4

Organism: Homo sapiens
Source: Harmonizome dataset NURSA Protein-Protein Interactions
Set type: interacting protein
Association: protein-protein associations by co-occurrence of proteins in complexes recovered using IP-MS
Measurement: protein complex by immuno-precipitation followed by mass spectrometry

cleavage and polyadenylation specific factor 4, 30kDa. Inhibition of the nuclear export of poly(A)-containing mRNAs caused by the influenza A virus NS1 protein requires its effector domain. The NS1 effector domain functionally interacts with the cellular 30 kDa subunit of cleavage and polyadenylation specific factor 4, an essential component of the 3' end processing machinery of cellular pre-mRNAs. In influenza virus-infected cells, the NS1 protein is physically associated with cleavage and polyadenylation specific factor 4, 30kD subunit. Binding of the NS1 protein to the 30 kDa protein in vitro prevents CPSF binding to the RNA substrate and inhibits 3' end cleavage and polyadenylation of host pre-mRNAs. Thus the NS1 protein selectively inhibits the nuclear export of cellular, and not viral, mRNAs. Multiple alternatively spliced transcript variants that encode different isoforms have been described for this gene. [provided by RefSeq, Jul 2008] (NCBI Entrez Gene Database, 10898)

Genes (6):
- CPSF3 (cleavage and polyadenylation specific factor 3)
- CPSF1 (cleavage and polyadenylation specific factor 1)
- CPSF2 (cleavage and polyadenylation specific factor 2)
- WDR33 (WD repeat domain 33)
- P4HA1 (prolyl 4-hydroxylase subunit alpha 1)
- CSTF2T (cleavage stimulation factor subunit 2 tau variant)

Link: http://www.ncbi.nlm.nih.gov/gene/10898
